# CPSF3

Organism: Homo sapiens
Source: miEAA, NPInter mature

microRNAs (6):
hsa-miR-5590-3p, hsa-miR-495-3p, hsa-miR-144-3p, hsa-miR-5688, hsa-miR-582-3p, hsa-miR-708-3p
